# response to parathyroid hormone (GO:0071107)

Organism: Mus musculus
Source: miEAA, GO Annotations indirect mature

microRNAs (2):
mmu-miR-15a-5p mmu-miR-34b-5p
